Organism: Homo sapiens
Source: MSigDB 2026.2.Hs, GO molecular function

Members (6):
- DDX39B (DExD-box helicase 39B)
- GEMIN5 (gem nuclear organelle associated protein 5)
- PRPF31 (pre-mRNA processing factor 31)
- PRPF4 (pre-mRNA splicing tri-snRNP complex factor PRPF4)
- SART3 (spliceosome associated factor 3, U4/U6 recycling protein)
- SNU13 (small nuclear ribonucleoprotein 13)

Gene list: GOMF_U4_SNRNA_BINDING
U4 snRNA binding
Exact source: GO:0030621
